Organism: Homo sapiens
Source: Harmonizome dataset CCLE Cell Line Gene Mutation Profiles
Set type: cell line
Association: gene-cell line associations by mutation of gene in cell line
Measurement: gene mutation by hybrid capture sequencing

Genes (113):
AAK1, ABL2, ADAM28, ADGRG4, AKAP12, AKAP9, ALPK1, ARHGEF12, ARID1A, ATM, BCL6, CACNB2, CCDC50, CCNE1, CDK11B, CHD9, CHIC2, CLTCL1, COPS5, CSPP1, CTBP2, CTNNA2, CTSV, CUBN, DACH1,
DDR2, DGKB, DIP2C, DNAH8, DPYD, EGF, EIF4B, EPHA6, ETV1, ETV6, FGFR3, FLI1, FN1, GRB2, GRIA3, GUCY2C, HERC2, HIF1A, HSPB8, IL1R2, IL6ST, ILK, ITGB4, ITPR2, KAT6A,
KMT2A, KMT2C, LETM2, LRP1, LRP1B, LRP2, MAF, MAP3K1, MAP3K14, MAP3K5, MAPK6, MCL1, MED13L, MYH9, NCAM1, NCOA2, NEK1, NEK3, NPRL2, NR1H2, PAK5, PAPPA, PAX3, PAXIP1, PCM1,
PDE4DIP, PHIP, PHKG2, PKHD1, PMS1, PRCC, PRKCA, PRKCD, PRKDC, PRKG2, PRRX1, PTEN, RAP1GDS1, RECQL4, RGL2, RIMS2, ROCK1, RPS6KB1, SET, SLCO4A1, STK25, STK31, STK32B, TLK1, TLN1,
TMEM123, TNFRSF17, TP53, TP63, TRIM33, TRIP11, TRPM7, TRPS1, TTN, UBR5, VEGFC, WNK4, XPO4

Gene list: PCM6
A immortal human blood cell line cell that has the characteristics: Human myeloma cell. (Cell Line Ontology, CLO_0051009)
